idh
Homo sapiens, Harmonizome dataset GeneRIF Biological Term Annotations

Set type: biological term
Association: gene-biological term associations from literature-supported statements describing functions of genes
Measurement: association by literature curation

Genes (16):
PROM1, MGMT, DNMT3A, NPM1, IDH2, ASXL1, TET2, IDH3B, SRSF2, IDH1, TET1, CBL, IDH3G, GLS, IDH3A, ZEB1
